Transcription factor: ZNF534 (zinc finger protein 534)
Species: Homo sapiens
Database: ChEA3 tissue library, skin
Content: genes co-expressed with the factor in samples of this tissue

Co-expressed genes (300):
ZNF92P1Y, RP3-378P9.1, MSANTD2P1, RP11-218C23.1, CTC-559E9.2, AC005077.5, SMARCE1P6, AC021021.1, RP4-597J3.1, KCNE2, RP11-460I13.6, BIRC8, RP11-579D7.8, MED28P8, TCEA1P1, ZFP92, AC138517.5, RP11-252I13.1, RP11-18B16.1, RP11-33E24.3, RGS7, RNF5P1, CTD-2037K23.1, KCNIP4, KRT18P42,
RHEBP3, RP11-1J11.1, RP11-565P22.6, CCDC68, RBMXP1, RP11-730A19.9, CFL1P5, GS1-124K5.10, RP11-214O14.1, RPL7P39, FCF1P5, POFUT3, HNRNPA3P1, HMGN2P11, RP5-1119A7.11, DDX3P1, ZNF625-ZNF20, RP1-292L20.2, FGF7P1, NUDT9, RP11-863K10.4, OVCH1, SAXO1, RP11-215D10.1, PSMA6P4,
STON1, SNCAIP, RP11-205M3.1, KBTBD6, FBXL9P, FAM47E-STBD1, TMEM170B, AC098828.3, RP11-428J1.2, GSTM5P1, ATP5MFP3, CYP3A7, RP11-972K6.1, FGF7, RP11-328C8.2, TNFRSF10C, ZNF737, RPL31P1, RPS12P21, HMGN2P20, C1orf226, TMEM187, AC005019.2, RP11-820K3.4, RP11-33B1.1,
SEMA6D, IDH1, P2RX4, CCNB1IP1P3, RPL12P29, RP4-562J12.1, IFITM4P, CFL1P2, GK2, GCNA, RP11-1378G18.1, UBE2V1P9, MTND4P15, XXBAC-B444P24.10, RPL12P6, PABPC1P3, PPIAL4F, RP11-644F5.15, CFAP119, TAMM41, MICD, DAQB-331I12.15, CTD-3199J23.6, RP11-1134I14.2, MAPK10,
TMCO5B, RP11-161H23.10, RP11-363I22.3, ZFAND1, SUB1P3, DNAJC16, SHLD3, HNRNPA3P16, HNRNPA1P21, RP11-347C18.1, RP11-272L13.4, RP3-340B19.5, AC007325.1, RP11-120I21.3, VAMP7, HNRNPA3P14, PRSS54, KBTBD2, MTPAP, MANBA, RP11-12D5.3, RP11-552J9.6, RP11-555H23.1, RP11-534L6.3, CHCHD2P2,
RPL23AP97, RP11-90H3.1, ATP5MC2P4, B3GALNT1P1, AC072052.7, C1GALT1C1, TMEM60, RPS2P4, RP1-152L7.9, RP11-336N8.3, MFHAS1, SAXO6, AKR1C3, SUMO2P3, RP1-263J7.2, EIF2B2, FAM90A11, CALCOCO2, HIBCH, CTD-2014N11.2, SYDE2, CTSLP4, RFX2, RP11-290P14.2, RP11-143H17.1,
AC245100.1, RPLP0P11, EEF1GP7, RP11-429H5.1, FTHL18P, TMEM242, TXNP1, EMC2, RP11-281J9.1, GAPDHP60, SLC66A1LP, RP11-37O16.8, YWHAEP4, ZNF425, EIF1AXP1, ALG8, TCEAL7, BPI, FAM90A25P, TCEAL8, RP11-220H4.6, RP11-355K23B.1, FAM90A26, GAPDHP24, LIPT2,
RPL17P20, C22orf42, FAM90A2P, KRT18P36, KCTD9P1, ZNF555, EEF1A1P26, ANKRD39, SSR2, RPS3AP49, LY6G5C, RETREG3, EEF1A1P31, DNAJA1P6, CPSF3, MAGEH1, CNGB3, BTF3P12, NR1H3, HMGB3P11, DPPA3, RPLP0P7, RP11-571F15.3, RBM48, EIF4A1P12,
MLX, TXNP3, RPAP1, MESTP4, CPNE8, RP11-977G19.10, TMEM132D, RP11-396M11.1, MRPL30P1, KRT8P24, ACOT6, RP11-3K24.3, RP11-478H16.1, UBE2NP1, CTSLP6, FKBP1C, RPL11P5, RP11-45J1.1, PDZPH1P, RP3-337H4.6, AC105402.2, KB-1090H4.2, CDX1, CTD-2301A4.3, TAPBP,
TLK1, RP11-439I14.1, RPL31P58, ARF4P4, RP3-468K18.7, RP1-273G13.1, RP11-162D9.1, AC093616.4, ULBP3, RP11-588L15.1, RP11-166B14.1, COPB1, RP11-63P12.2, COX10, KRT8P51, STOM, RSU1P2, PMF1-BGLAP, ERO1A, RP11-472I20.5, ADAT2, SCN11A, MYOZ3, TRPA1, SDCBPP2,
MTND1P36, ZBTB8OSP1, ATG5, SEC24B, STT3A, GKAP1, RP5-882O7.4, KRT8P17, TBL2, B9D2, SMIM3, RP4-614O4.11, RPL7AP25, RPS3P7, NSMCE2, SLC41A2, STARP1, PEX1, RP11-101E19.8, RPS6P7, CBX6, CTSL, CTD-2616J11.11, SLC25A37, RIMOC1,
KRT19P3, MTRF1LP1, AKR1E2, HSD11B1L, SUB1P4, RPL23AP6, CTB-134H23.2, EPB42, RP11-465N4.2, PCDHGB4, AC009362.2, MTRF1, EIF4A1P4, DMRTC2, UBE2V1P2, WTAP, KCNMA1, RP11-169K16.8, RP11-317F20.2, RAB29, RP11-613G13.1, SNX24, ASS1P4, ZNF691, ECI2
